Set: HP_CLEFT_ALA_NASI
Species: Homo sapiens
Database: MSigDB 2026.2.Hs, Human Phenotype Ontology
Description: Cleft ala nasi. The presence of a notch in the margin of the ala nasi. [https://orcid.org/0000-0002-0736-9199, PMID:19152422]
Exact source: HP:0003191

Members (7):
PORCN, MYH3, FRAS1, FH, FREM2, ALX4, GRIP1
